Organism: Rattus norvegicus
Source: miEAA, MirGeneDB High confidence precursor

microRNAs (348):
None, rno-let-7a-1, rno-let-7a-2, rno-let-7b, rno-let-7c-1, rno-let-7c-2, rno-let-7d, rno-let-7e, rno-let-7f-1, rno-let-7f-2, rno-let-7g, rno-let-7i, rno-mir-1, rno-mir-100, rno-mir-101a, rno-mir-101b, rno-mir-103-1, rno-mir-103-2, rno-mir-105, rno-mir-106b, rno-mir-107, rno-mir-10a, rno-mir-10b, rno-mir-1193, rno-mir-122,
rno-mir-124-1, rno-mir-124-2, rno-mir-124-3, rno-mir-1247, rno-mir-1249, rno-mir-125a, rno-mir-125b-1, rno-mir-125b-2, rno-mir-126a, rno-mir-127, rno-mir-128-1, rno-mir-128-2, rno-mir-129-1, rno-mir-129-2, rno-mir-1298, rno-mir-1306, rno-mir-130a, rno-mir-130b, rno-mir-132, rno-mir-133a, rno-mir-133b, rno-mir-134, rno-mir-135a, rno-mir-135b, rno-mir-136,
rno-mir-137, rno-mir-138-1, rno-mir-138-2, rno-mir-139, rno-mir-140, rno-mir-141, rno-mir-142, rno-mir-143, rno-mir-144, rno-mir-145, rno-mir-146a, rno-mir-146b, rno-mir-147, rno-mir-148a, rno-mir-148b, rno-mir-149, rno-mir-150, rno-mir-151, rno-mir-152, rno-mir-153, rno-mir-154, rno-mir-155, rno-mir-15a, rno-mir-15b, rno-mir-16,
rno-mir-17-1, rno-mir-17-2, rno-mir-181a-1, rno-mir-181a-2, rno-mir-181b-1, rno-mir-181b-2, rno-mir-181c, rno-mir-181d, rno-mir-182, rno-mir-183, rno-mir-184, rno-mir-185, rno-mir-186, rno-mir-187, rno-mir-188, rno-mir-18a, rno-mir-190a-1, rno-mir-190a-2, rno-mir-190b, rno-mir-1912, rno-mir-191a, rno-mir-192, rno-mir-193a, rno-mir-193b, rno-mir-194-1,
rno-mir-194-2, rno-mir-195, rno-mir-196a, rno-mir-196b-1, rno-mir-196b-2, rno-mir-196c, rno-mir-199a, rno-mir-19a, rno-mir-19b-1, rno-mir-19b-2, rno-mir-1b, rno-mir-200a, rno-mir-200b, rno-mir-200c, rno-mir-201, rno-mir-202, rno-mir-203a, rno-mir-204, rno-mir-205, rno-mir-206, rno-mir-208a, rno-mir-208b, rno-mir-20a, rno-mir-20b, rno-mir-21,
rno-mir-210, rno-mir-211, rno-mir-212, rno-mir-214, rno-mir-215, rno-mir-216a, rno-mir-216b, rno-mir-217, rno-mir-218a-1, rno-mir-218a-2, rno-mir-219a-1, rno-mir-219a-2, rno-mir-219b, rno-mir-22, rno-mir-221, rno-mir-222, rno-mir-223, rno-mir-224, rno-mir-23a, rno-mir-23b, rno-mir-24-1, rno-mir-24-2, rno-mir-25, rno-mir-26a, rno-mir-26b,
rno-mir-27a, rno-mir-27b, rno-mir-28, rno-mir-290, rno-mir-291a, rno-mir-291b, rno-mir-292, rno-mir-293, rno-mir-294, rno-mir-295-1, rno-mir-295-2, rno-mir-296, rno-mir-298, rno-mir-299a, rno-mir-29a, rno-mir-29b-1, rno-mir-29b-2, rno-mir-29b-3, rno-mir-29c-1, rno-mir-29c-2, rno-mir-300, rno-mir-301a, rno-mir-301b, rno-mir-3065, rno-mir-3068,
rno-mir-3072, rno-mir-3075, rno-mir-3085, rno-mir-3099, rno-mir-30a, rno-mir-30b, rno-mir-30c-1, rno-mir-30c-2, rno-mir-30d, rno-mir-30e, rno-mir-31a, rno-mir-32, rno-mir-320, rno-mir-322-1, rno-mir-322-2, rno-mir-323, rno-mir-324, rno-mir-325, rno-mir-326, rno-mir-328a, rno-mir-329, rno-mir-33, rno-mir-330, rno-mir-331, rno-mir-335,
rno-mir-337, rno-mir-338, rno-mir-339, rno-mir-340-1, rno-mir-340-2, rno-mir-342, rno-mir-345, rno-mir-346, rno-mir-34a, rno-mir-34b, rno-mir-34c, rno-mir-350-1, rno-mir-350-2, rno-mir-351-1, rno-mir-351-2, rno-mir-3544, rno-mir-3551, rno-mir-3558, rno-mir-3559, rno-mir-3580, rno-mir-3585, rno-mir-3593, rno-mir-361, rno-mir-362, rno-mir-363,
rno-mir-365, rno-mir-369, rno-mir-370, rno-mir-374, rno-mir-375, rno-mir-376a, rno-mir-376b, rno-mir-376c, rno-mir-377, rno-mir-378a, rno-mir-379, rno-mir-380, rno-mir-381, rno-mir-382, rno-mir-383, rno-mir-384, rno-mir-409a, rno-mir-410, rno-mir-411, rno-mir-412, rno-mir-421, rno-mir-423, rno-mir-425, rno-mir-429, rno-mir-431,
rno-mir-433, rno-mir-448, rno-mir-449a, rno-mir-449c, rno-mir-450a, rno-mir-450b-1, rno-mir-450b-2, rno-mir-451, rno-mir-452, rno-mir-455, rno-mir-463, rno-mir-465, rno-mir-471, rno-mir-483, rno-mir-485, rno-mir-486, rno-mir-487b, rno-mir-488, rno-mir-489, rno-mir-490, rno-mir-493, rno-mir-494, rno-mir-495, rno-mir-496, rno-mir-497,
rno-mir-499, rno-mir-500, rno-mir-501, rno-mir-503-1, rno-mir-503-2, rno-mir-504, rno-mir-505, rno-mir-509, rno-mir-511, rno-mir-532, rno-mir-539, rno-mir-540, rno-mir-541, rno-mir-542-1, rno-mir-542-2, rno-mir-542-3, rno-mir-543, rno-mir-544, rno-mir-547, rno-mir-551b, rno-mir-582, rno-mir-592, rno-mir-598-1, rno-mir-598-2, rno-mir-615,
rno-mir-6324, rno-mir-6329, rno-mir-652, rno-mir-653, rno-mir-666, rno-mir-667, rno-mir-671, rno-mir-672, rno-mir-673, rno-mir-674, rno-mir-675, rno-mir-676, rno-mir-708, rno-mir-741, rno-mir-742, rno-mir-743a, rno-mir-743b, rno-mir-758, rno-mir-760, rno-mir-770, rno-mir-7a-1, rno-mir-7a-2, rno-mir-7b, rno-mir-802, rno-mir-871,
rno-mir-872, rno-mir-873, rno-mir-874, rno-mir-875, rno-mir-876, rno-mir-877, rno-mir-878, rno-mir-879, rno-mir-880, rno-mir-881, rno-mir-883, rno-mir-92a-1, rno-mir-92a-2, rno-mir-92b, rno-mir-93, rno-mir-935, rno-mir-96, rno-mir-98, rno-mir-99a, rno-mir-99b, rno-mir-9a-1, rno-mir-9a-2, rno-mir-9a-3

microRNA set: High confidence MirGeneDB
